Organism: Homo sapiens
Source: ChEA3 tissue library, breast
Content: genes co-expressed with the factor in samples of this tissue

Co-expressed genes (300):
TTC39A, XBP1, ESR1, MSI2, RAB6C, FOXA1, ATOSA, ICA1, ST8SIA6, LDLRAD4, TESMIN, SIAH2, IQCK, TMEM26, TBC1D9, PKIB, TIA1, POGZ, C1orf226, MLPH, LRIG1, CFAP44, ZNF680, IFT140, VAV3,
CCDC170, CTPS2, MCCC2, POLI, CREB3L4, TDRD5, DUSP16, EVL, GFRA1, SHTN1, RERG, GREB1, BSPRY, CDKN1B, PCMTD2, MAGED2, STRBP, NAT1, ZFP62, ZNF443, FAM120AOS, LONRF2, VPS45, ZNF700, ELAPOR1,
STK36, IL17RB, ARSD, TRIM45, PATZ1, EMP2, MAP3K1, PCGF3, PDCD4, SPOPL, ZNF43, CISH, ZNF138, MGAT4A, RABEP1, DDX17, SGK3, RGL2, ZMYND11, ARFGEF3, KLHDC2, ERBB3, MYO5C, STARD10, MAGI3,
MRTFB, GRHL2, C1orf21, ELOVL2, EFHD1, PBX1, ZNF552, ZNF514, TMEM254, SUSD3, ZMYM2, AHSA2P, ZNF92, CHPT1, ZNF24, MYEF2, AGR3, SMIM14, GPD1L, MTERF2, SLC19A2, NPNT, C2CD5, TTC6, ZNF84,
NEBL, CCDC74A, IRX5, ZNF33A, GPR160, RAB17, SENP6, ZNF251, ZNF107, DCAF8, DNALI1, PPM1H, FAAH2, ZNG1E, CREBZF, MAPT, CXXC5, SETDB1, THSD4, NAIP, NBPF4, ZBTB41, ZC3H11A, ABAT, RALGPS1,
FAAH, HECTD2, ZNF117, CERS6, CLK2, DLG3, TJP3, SPICE1, GPHRB, CCNT2, CELSR1, EOLA1, RBM47, ZNF799, PATJ, TRAF5, ELP2, LARGE1, PRPF3, MBTD1, DEPTOR, RMND1, ZNF160, GTF2IP1, ATP8A2P1,
TAPT1, TOB1, DNAJC12, CERS4, SLC25A24P1, GATA3, ZNF518A, MYO6, ZNF337, CHDH, H2AJ, DMTF1, PLEKHF2, RCOR3, ZDHHC21, ARID2, AFTPH, KMT5B, RET, LGALS8, NSUN7, IFT122, NHLRC3, ERI2, AZGP1,
SUCO, TSTD1, GTF2IP4, EPCAM, PDZK1, KCTD3, DHX40, FAM174B, AFF3, DCPH1, RAB30, NRIP1, MRFAP1L1, SP1, CDC50B, SPDEF, THNSL2, ZNF703, ZNF83, ELOVL5, ZMAT1, PUM2, C17orf58, CDK5RAP3, CIPC,
RAB11FIP4, CLSTN2, ZBTB18, ERBB4, ZNF263, MREG, MTMR4, PARP6, DENND2D, GOLGA2P5, BCL9, CT62, MON2, MAP7, PAN2, CHTOP, CCNG2, CASD1, CHD6, SYTL5, ISOC1, VPS52, TRPS1, LMX1B, ZNF254,
ZNF664, ALG13, FAM234B, CH17-64J14.4, SLC39A11, ZNF239, GOLPH3L, RBM39, NINJ1, DDX42, BTRC, SCUBE2, WBP1, AF011889.5, CSAD, FRS2, CPSF6, CCDC117, NHERF1, PKP4, IL20RA, VEZF1, HACD3, AL050303.11, P4HTM,
STC2, ARHGEF38, PRPF39, ZNF75D, NXPH3, APPL2, NEK11, SPIDR, CAPN13, SERTAD4, HEATR5B, NBPF6, MED23, ATP5MC2, NKAIN1, SLC2A10, CEP15, CGN, SF3B1, ENPP5, NBPF11, SCAF8, SLC7A2, CLK1, ZNF32,
ZNF140, ENSA, RALGPS2, HCAR1, TMTC4, RP11-43F13.1, TBL1X, ACSS3, CAPN8, DIDO1, PREX1, TMEM144, TMEM150C, RALGAPA1, PDIK1L, SUDS3, STX16-NPEPL1, SETMAR, TCEA3, LRRC37A3, VTCN1, MKS1, EIF4B, HMGN1, GLUL

Transcription factor: MYB (MYB proto-oncogene, transcription factor)
